Organism: Saccharomyces cerevisiae
Source: YeastEnrichr library GO Biological Process 2018
Set type: genes annotated to a Gene Ontology biological process

Genes (10):
AKR1, AKR2, ERF2, HPA2, HPA3, PFA3, PFA4, PFA5, SHR5, SWF1

Gene list: protein acylation (GO:0043543)
